Organism: Mus musculus
Source: Alliance of Genome Resources disease annotations
Evidence codes: IEA electronic annotation

Associated genes (1):
- Rrp7a (ribosomal RNA processing 7 homolog A): implicated via orthology, IEA based on RRP7A (Hsa)

Disease: primary autosomal recessive microcephaly 28
A primary autosomal recessive microcephaly that is characterized by reduced head size (down to -8 SD) and variably impaired intellectual development apparent from early childhood and that has material basis in homozygous mutation in the RRP7A gene on chromosome 22q13.
Identifier: DOID:0051039
Synonyms: MCPH28
Parent terms: is a autosomal recessive primary microcephaly
